ZNF264 (zinc finger protein 264) (part 1 of 3)
Homo sapiens, GTRD 20.06

Method: at least one ChIP-seq meta-cluster of the factor in the promoter, -1000 to +100 bp from the transcription start site

Bound genes (6549):
A2M, AACS, AADAT, AAGAB, AAK1, AARS2, AASDHPPT, AATF, ABAT, ABCA17P, ABCA3, ABCA4, ABCA5, ABCA7, ABCA8, ABCB10, ABCB7, ABCB8, ABCB9, ABCC1, ABCD3, ABCG1, ABCG4, ABHD17B, ABI1,
ABI2, ABL1, ABLIM1, ABLIM3, ABR, ABRACL, ABRAXAS1, AC003035.2, AC004023.1, AC004232.1, AC004597.1, AC004691.1, AC004771.4, AC004775.1, AC004801.5, AC004817.2, AC005100.1, AC005224.1, AC005304.2, AC005324.5, AC005355.1, AC005392.1, AC005519.1, AC005523.1, AC005580.1,
AC005606.1, AC005606.2, AC005726.5, AC005746.3, AC005779.1, AC005785.1, AC005828.4, AC005899.8, AC005908.2, AC005909.1, AC005912.2, AC005972.1, AC005972.3, AC006063.1, AC006238.1, AC006449.2, AC006504.7, AC006946.3, AC006960.3, AC007250.1, AC007370.2, AC007405.2, AC007527.1, AC007563.1, AC007749.1,
AC007786.3, AC007849.1, AC007879.2, AC007879.3, AC007938.1, AC008083.4, AC008121.2, AC008395.1, AC008438.2, AC008507.2, AC008543.3, AC008572.1, AC008667.1, AC008686.1, AC008737.3, AC008764.2, AC008883.2, AC009229.2, AC009387.1, AC009511.2, AC009623.2, AC010198.1, AC010205.1, AC010319.3, AC010425.1,
AC010486.3, AC010632.2, AC010680.2, AC010969.1, AC011466.1, AC011497.1, AC011518.1, AC011601.1, AC011611.2, AC011933.2, AC011933.4, AC012055.1, AC012081.1, AC012254.1, AC012442.1, AC012501.2, AC012508.2, AC012557.1, AC013356.4, AC015563.2, AC015660.2, AC015712.4, AC015802.3, AC015813.1, AC015849.2,
AC015917.2, AC016027.1, AC016257.1, AC016773.1, AC018437.2, AC018635.2, AC018752.1, AC018761.1, AC019131.1, AC019193.2, AC019209.2, AC020661.2, AC020907.4, AC020910.5, AC020917.3, AC021483.2, AC022001.2, AC022001.3, AC022081.1, AC022144.1, AC022146.2, AC022201.2, AC022447.3, AC022784.3, AC022916.1,
AC023908.1, AC024267.6, AC025165.4, AC025287.2, AC025300.1, AC025437.3, AC025442.1, AC025521.1, AC025946.1, AC026316.2, AC026333.3, AC026471.4, AC026719.2, AC026782.2, AC027088.2, AC027335.1, AC027343.3, AC027575.2, AC034102.6, AC034229.1, AC036222.2, AC037441.2, AC048344.4, AC048383.1, AC060234.1,
AC063948.1, AC064801.1, AC068413.1, AC068643.1, AC068726.1, AC068790.3, AC068790.6, AC068987.3, AC069503.3, AC073023.1, AC073525.1, AC073575.2, AC074032.1, AC078846.1, AC078880.2, AC078962.3, AC079305.3, AC079310.1, AC079354.2, AC079600.3, AC079943.1, AC080013.3, AC080188.1, AC084018.1, AC084018.2,
AC084116.1, AC084706.1, AC084782.3, AC084824.4, AC084871.1, AC087190.3, AC087235.2, AC087301.1, AC087388.1, AC087501.1, AC087623.2, AC090164.2, AC090680.1, AC090952.2, AC091043.1, AC091152.2, AC091182.2, AC091185.1, AC091271.1, AC092316.1, AC092364.1, AC092435.3, AC092675.1, AC092681.3, AC092813.1,
AC092920.1, AC092994.1, AC093334.1, AC093388.1, AC093503.1, AC093503.2, AC093510.2, AC093512.1, AC093857.1, AC097641.2, AC098934.4, AC099329.2, AC100781.1, AC100791.2, AC100832.2, AC103724.3, AC103949.1, AC104350.1, AC104389.2, AC104457.2, AC104564.4, AC104777.1, AC104985.2, AC105219.3, AC105429.1,
AC106822.1, AC107463.1, AC107926.1, AC108134.2, AC108463.2, AC108676.1, AC108681.1, AC108693.2, AC109492.1, AC110800.1, AC113347.4, AC114321.1, AC115522.1, AC116312.1, AC119403.1, AC120036.4, AC124784.1, AC126177.3, AC127496.6, AC133550.3, AC133552.5, AC134043.2, AC134349.1, AC135048.2, AC135048.3,
AC135050.6, AC135178.4, AC137735.1, AC138811.1, AC142472.1, AC144833.1, AC145124.1, AC145285.3, AC243585.2, AC244021.2, AC245014.1, AC254629.1, AC254633.1, ACAA2, ACACA, ACACB, ACAD10, ACAD11, ACAD8, ACADM, ACADS, ACADVL, ACAN, ACAT1, ACAT2,
ACBD3, ACIN1, ACKR1, ACKR2, ACLY, ACO2, ACOT7, ACOT9, ACOX1, ACP1, ACP5, ACP6, ACSF2, ACSL1, ACSS2, ACTA2, ACTB, ACTG1, ACTL6B, ACTN4, ACTR10, ACTR3B, ACTR5, ACVR1B, ACYP2,
AD001527.1, ADAM11, ADAM15, ADAM2, ADAM20P1, ADAM23, ADAM6, ADAM9, ADAMTS17, ADAMTS19, ADAMTS3, ADAMTS6, ADAMTS8, ADAMTS9, ADAMTSL4, ADAP2, ADAR, ADARB1, ADARB2, ADAT2, ADCK5, ADCY10P1, ADCY9, ADCYAP1, ADGRD1,
ADGRF5, ADGRG6, ADHFE1, ADIPOR1, ADNP, ADORA1, ADPRM, ADRM1, ADSS1, ADSS2, AF096876.1, AF106564.1, AF111169.1, AF124730.1, AF129408.1, AF230666.1, AFDN, AFF1, AFF3, AFTPH, AGAP2, AGAP3, AGBL5, AGBL5-AS1, AGGF1,
AGK, AGK-DT, AGO1, AGPAT1, AGPAT3, AGPS, AGTPBP1, AHCY, AHCYL1, AHCYL2, AHI1, AHR, AHSA1, AICDA, AIFM1, AIFM1P1, AIM2, AJ003147.2, AJUBA, AK3P7, AK4, AK6, AK7, AK8, AK9,
AKAP12, AKAP13, AKAP14, AKAP6, AKAP8, AKIRIN1, AKIRIN2, AKNAD1, AKR1B15, AKR1E2, AKR7A2, AKT1, AKT2, AL021393.1, AL021408.1, AL022157.1, AL031280.1, AL031432.3, AL031668.1, AL031670.1, AL031722.1, AL031772.1, AL031985.3, AL035071.2, AL035250.2,
AL035416.1, AL035658.1, AL049594.1, AL049612.1, AL050402.1, AL080276.2, AL096677.2, AL096869.3, AL109811.4, AL110115.1, AL110504.1, AL121890.2, AL121890.4, AL121917.2, AL121988.1, AL121992.2, AL122017.1, AL122125.1, AL133445.2, AL133481.3, AL137078.2, AL137127.1, AL137141.1, AL138955.1, AL139081.1,
AL139317.1, AL139383.1, AL157871.5, AL157955.1, AL159169.2, AL161638.1, AL161640.1, AL161793.1, AL162311.3, AL162511.1, AL162591.2, AL162734.1, AL353152.1, AL353581.1, AL353615.1, AL353708.3, AL353801.3, AL354726.1, AL354811.1, AL354919.2, AL355001.2, AL355075.4, AL355112.1, AL355306.2, AL355816.2,
AL356421.2, AL357078.1, AL357127.1, AL357140.2, AL358072.1, AL358215.2, AL358933.1, AL359258.2, AL359397.1, AL359706.1, AL359715.2, AL359792.1, AL359979.1, AL360169.1, AL360270.1, AL360270.2, AL365356.4, AL365436.2, AL390760.1, AL391421.1, AL391422.2, AL442067.1, AL442128.2, AL445218.1, AL445228.1,
AL445649.1, AL450468.2, AL450992.1, AL451085.1, AL512380.1, AL513165.1, AL513211.1, AL513534.2, AL583856.2, AL590408.1, AL590648.2, AL591167.1, AL591848.3, AL592295.4, AL592430.2, AL592431.1, AL596094.1, AL596325.2, AL606970.1, AL627171.1, AL645939.4, AL645941.1, AL662889.1, AL663074.1, AL691515.2,
AL732292.2, ALDH1A2, ALDH3A2, ALDH5A1, ALDH8A1, ALDOA, ALG10, ALG10B, ALG11, ALG8, ALKBH2, ALKBH6, ALKBH7, ALOX12, ALOX12B, ALOX5, AMACR, AMBRA1, AMDHD1, AMOTL1, AMZ2P2, ANAPC5, ANAPC7, ANGPTL6, ANK3,
ANKAR, ANKFN1, ANKHD1, ANKLE2, ANKRD10, ANKRD12, ANKRD13A, ANKRD13B, ANKRD19P, ANKRD20A5P, ANKRD24, ANKRD27, ANKRD34A, ANKRD34C, ANKRD36, ANKRD40, ANKRD44, ANKRD54, ANKRD6, ANKRD65, ANKRD7, ANKS1B, ANKS3, ANKZF1, ANLN,
ANO3, ANO4, ANO6, ANO8, ANP32E, ANTXR2, ANXA11, ANXA2, ANXA2R, ANXA4, AP000146.1, AP000347.2, AP000350.5, AP000439.3, AP000777.1, AP001007.3, AP001157.1, AP001267.2, AP001625.2, AP002807.1, AP003469.3, AP005131.4, AP005137.2, AP005329.3, AP006621.4,
AP1B1, AP1S3, AP2M1, AP2S1, AP3D1, AP3M2, AP4B1, AP4M1, APBA3, APBB2, APEH, APELA, APEX1, APLF, APLP1, APOH, APOL2, APOO, APTR, ARAP1, ARF1, ARFGEF3, ARFIP1, ARHGAP10, ARHGAP12,
ARHGAP24, ARHGAP25, ARHGAP26, ARHGAP27, ARHGAP32, ARHGAP4, ARHGAP9, ARHGDIB, ARHGDIG, ARHGEF1, ARHGEF10, ARHGEF28, ARHGEF3, ARHGEF37, ARHGEF39, ARHGEF7, ARHGEF9, ARHGEF9-IT1, ARID1B, ARID3B, ARID4B, ARID5B, ARIH1, ARK2C, ARL13A,
ARL2BP, ARL3, ARL5B, ARL6IP1, ARL6IP4, ARL6IP6, ARLNC1, ARMC3, ARMC5, ARMC7, ARPC4, ARPC4-TTLL3, ARPP19, ARPP21, ARR3, ARRB2, ARRDC1-AS1, ARRDC3, ARRDC3-AS1, ASAP3, ASB14, ASB15-AS1, ASB4, ASB7, ASH1L,
ASH1L-AS1, ASIC1, ASNSD1, ASPSCR1, ASS1, ATAT1, ATF7, ATF7IP, ATG10, ATG12, ATG2A, ATG5, ATG9A, ATL3, ATP10B, ATP11A, ATP13A4, ATP1A1, ATP23, ATP2B2, ATP2B3, ATP2C2, ATP5F1BP1, ATP5F1C, ATP5F1E,
ATP5MC3, ATP5ME, ATP5MF, ATP5PBP8, ATP5PF, ATP5PO, ATP6AP1, ATP6AP1-DT, ATP6V0A2, ATP6V0B, ATP6V0E1P4, ATP6V0E2, ATP6V1C2, ATP6V1F, ATP6V1G2, ATP6V1G2-DDX39B, ATP6V1G3, ATP7B, ATP8B1, ATP8B2, ATP8B4, ATP9B, ATRNL1, ATXN1, ATXN2,
ATXN2L, ATXN7L1, ATXN8OS, AURKAIP1, AVIL, AVPI1, AWAT2, B3GALNT1, B3GAT3, B3GNT5, B4GALT3, B4GALT6, B4GALT7, BABAM1, BABAM2, BACE2, BAG1, BAHCC1, BAIAP2, BAIAP2L1, BANP, BAP1, BARD1, BARX1, BARX1-DT,
BAZ2A, BBC3, BBOF1, BBS1, BBS7, BBS9, BBX, BCAM, BCAP29, BCAR3, BCAS2, BCDIN3D-AS1, BCKDHA, BCKDK, BCL11B, BCL2L11, BCL7A, BCL7C, BCL9, BCLAF1, BCORL1, BDKRB2, BDNF-AS, BEAN1, BEAN1-AS1,
BECN1, BEST3, BEST4, BET1, BET1L, BEX5, BFSP1, BGN, BHLHA15, BHMT, BICD1-AS1, BICRAL, BIN1, BIRC5, BLACAT1, BLCAP, BLMH, BLOC1S1, BLOC1S5, BLOC1S5-TXNDC5, BLTP2, BLTP3B, BLTP3B-DT, BLVRB, BMAL2,
BMERB1, BMI1, BMP5, BMPR1B, BMS1, BNC2, BNIP1, BNIPL, BOD1, BOLA1, BORCS5, BPGM, BPHL, BPIFB9P, BPNT1, BPTF, BRAF, BRAP, BRCA1, BRD2, BRD4, BRD9P1, BRDT, BRF2, BRIP1,
BRIX1, BRPF1, BRPF3, BRWD1, BRWD3, BSG, BSNDP4, BST1, BTAF1, BTBD10, BTBD19, BTBD3, BTBD3-AS1, BTF3, BTG2, BTG2-DT, BTK, BTN2A1, BTN3A1, BTRC, BUB3, BUD13, BUD13-DT, BUD23, BX323046.1,
BYSL, C10orf53, C10orf67-AS1, C10orf95-AS1, C11orf24, C12orf43, C12orf56, C12orf75-AS1, C14orf132, C15orf61, C16orf46-AS1, C19orf12, C19orf47, C19orf53, C19orf81, C1D, C1orf105, C1orf159, C1orf198, C1orf21, C1orf21-DT, C1orf35, C1orf74, C1orf87, C1QBP,
C1QTNF12, C1QTNF2, C1QTNF3, C1QTNF4, C1S, C2, C20orf141, C20orf144, C21orf58, C2CD2L, C2CD4B, C2CD5, C2orf80, C2orf92, C5AR1, C5AR2, C5orf24, C6orf118, C7orf78, C8G, C8orf33, C8orf34, C8orf48, C9orf163, C9orf78,
C9orf85, CA11, CA12, CA13, CA9, CAAP1, CAB39L, CABIN1, CABLES1, CACNA1A, CACNA2D1, CACNA2D4, CACNB2, CACNB3, CACNB4, CACNG2, CACNG7, CACYBP, CADPS, CAGE1, CALB2, CALCOCO1, CALCR, CALHM2, CALM1,
CALM2, CALM3, CAMK1D, CAMLG, CAMSAP3, CAND2, CANX, CAP1, CAP2, CAPN7, CAPNS1, CAPNS2, CAPRIN2, CAPZA2, CARM1, CARMIL1, CARS2, CASC11, CASC16, CASC17, CASC2, CASC3, CASKIN1, CASP2, CASP3,
CAST, CASTOR3P, CASZ1, CAT, CATSPERG, CAV1, CAV2, CAV2-DT, CBFA2T2, CBFA2T3, CBR3-AS1, CBX2, CBY2, CC2D1B, CC2D2A, CC2D2B, CCAR2, CCDC106, CCDC117, CCDC12, CCDC121, CCDC13, CCDC142, CCDC149, CCDC160,
CCDC170, CCDC174, CCDC180, CCDC181, CCDC190, CCDC200, CCDC27, CCDC28B, CCDC30, CCDC38, CCDC39-AS1, CCDC40, CCDC47, CCDC57, CCDC59, CCDC6, CCDC61, CCDC77, CCDC8, CCDC82, CCDC85C, CCDC88C, CCDC9, CCDC97, CCHCR1,
CCK, CCKAR, CCL13, CCL17, CCND2, CCND3, CCND3P1, CCNE2, CCNG2, CCNL1, CCNT1, CCNT2, CCNYL1, CCR1, CCR10, CCT4, CCT6A, CCT6B, CCT7, CCT8, CD164, CD226, CD24, CD247, CD24P5,
CD276, CD28, CD2BP2, CD300LF, CD36, CD72, CDADC1, CDAN1, CDC123, CDC14A, CDC16, CDC20, CDC20-DT, CDC23, CDC42BPA, CDC42SE1, CDC42SE2, CDC73, CDCA7, CDCP2, CDH12, CDH22, CDH23, CDIP1, CDIPT,
CDIPTOSP, CDK11A, CDK16, CDK2AP1, CDK5RAP1, CDK6, CDKAL1, CDKL1, CDKL3, CDKL5, CDKN2C, CDNF, CDRT4, CDRT8, CDS1, CDYL, CEACAMP7, CEBPA, CEBPA-DT, CEBPG, CELA2B, CELA3B, CELF2, CELSR3, CENPH,
CENPI, CENPK, CENPP, CENPV, CENPX, CEP104, CEP120, CEP135, CEP162, CEP170, CEP192P1, CEP250, CEP295, CEP44, CEP57L1, CEP72, CEP76, CEP83, CEP85, CEP95, CETN2, CETN3, CETN3-AS1, CFAP107, CFAP119,
CFAP126, CFAP161, CFAP20DC, CFAP298, CFAP298-TCP10L, CFAP299, CFAP418, CFAP418-AS1, CFAP46, CFAP52, CFAP57, CFAP58-DT, CFAP61, CFAP74, CFB, CHAD, CHAMP1, CHCHD10, CHCHD6, CHCT1, CHD1, CHD2, CHD5, CHD6, CHD8,
CHEK1, CHEK2P2, CHFR, CHL1-AS1, CHM, CHMP6, CHPT1, CHRNA3, CHRNA4, CHRNB1, CHST11, CHST15, CHSY1, CHSY3, CIAO3, CIC, CICP12, CIDEB, CIDECP1, CIMAP1C, CIMIP4, CIMIP6, CIRBP, CIRSR, CISTR,
CITED1, CITED2, CKAP2, CKAP2-DT, CKAP4, CKAP5, CKB, CKS1B, CLASP2, CLASRP, CLCA4-AS1, CLCN2, CLDN12, CLEC12A, CLEC1A, CLEC2D, CLEC4E, CLEC6A, CLHC1, CLIC1, CLIC5, CLIP1, CLIP4, CLK1, CLMN,
CLNS1A, CLNS1AP1, CLP1, CLPS, CLPX, CLSPN, CLSPN-AS1, CLSTN1, CLTC, CLTCL1, CLUHP10, CMAHP, CMC1, CMIP, CMTM3, CMTM7, CMTR1, CNDP2, CNGA1, CNGB1, CNIH4, CNKSR3, CNN2, CNN3, CNNM2,
CNOT10, CNOT2, CNOT4, CNOT8, CNPPD1, CNPY2, CNRIP1, CNTN2, CNTNAP1, CNTNAP2, CNTRL, CNTROB, COA6, COA6-AS1, COA7, COCH, COG5, COG6, COL10A1, COL12A1, COL13A1, COL14A1, COL16A1, COL1A1, COL25A1,
COL25A1-DT, COL26A1, COL28A1, COL2A1, COL4A5, COL6A3, COL9A1, COL9A3, COLQ, COMMD2, COMMD3, COP1, COPA, COPG1, COPS3, COPS4, COPS5, COPS7A, COPS7B, COPS8, COPZ1, COQ10B, COQ3, COQ5, COQ6,
COQ8A, CORO1C, CORO2B, CORT, COX14, COX16, COX20, COX5A, COX5B, COX6A1, COX6B1, COX6B1P6, COX6C, COX7B, COXFA4L3, CP, CPD, CPEB2, CPEB2-DT, CPEB3, CPEB4, CPLANE1, CPLX2, CPM, CPN1,
CPNE1, CPNE8, CPSF3, CPT2, CR559946.1, CRACR2B, CRADD, CRADD-AS1, CRAT, CRBN, CREBBP, CREBL2, CREBZF, CREM, CRIM1, CRIP3, CRIPTO, CRISPLD1, CRK, CRLF1, CRLF3, CRLS1, CROCCP2, CRTAP, CRTC2,
CRTC3, CRY1, CRYGB, CRYM, CSAD, CSF1, CSF3R, CSGALNACT1, CSNK1A1, CSNK1A1L, CSNK1E, CSNK1G1, CSNK1G2, CSNK2A1, CSNK2B, CSPG5, CSPP1, CSRP1, CSRP2, CST9L, CSTF2, CSTP1, CSTPP1, CTC1, CTDNEP1,
CTH, CTNNA1, CTPS1, CTSA, CTSB, CTSG, CTSK, CTSZ, CUEDC1, CUL7, CUTA, CWF19L1, CXCL3, CXCL6, CXCL8, CXCR4, CXorf58, CYB561A3, CYB561D1, CYB5D2, CYB5R1, CYB5R3, CYB5R4, CYBRD1, CYFIP2,
CYMP, CYP11A1, CYP20A1, CYP27A1, CYP27B1, CYP2E1, CYP2R1, CYP46A1, CYP4F3, CYP4X1, CYSTM1, CYTH1, CYTH1P1, DAAM2-AS1, DAB1, DAB1-AS1, DACH1, DALRD3, DAND5, DAP3, DAPK1, DARS2, DAXX, DAZAP1, DBF4,
DBIL5P, DCAF11, DCAF17, DCAF5, DCAF7, DCAKD, DCK, DCLK2, DCLRE1A, DCLRE1C, DCP1A, DCPH1, DCPS, DCTN2, DCTN4, DCTN5, DCTN6, DCTN6-DT, DCTPP1, DCUN1D4, DCUN1D5, DCXR, DDB1, DDB2, DDHD1,
DDHD2, DDI2, DDIT4, DDR1, DDX11, DDX20, DDX23, DDX3X, DDX41, DDX46, DDX50, DDX51, DDX59, DDX59-AS1, DDX60L, DEDD2, DEFB121, DELE1, DENND10, DENND1A, DENND2A, DENND4C, DENR, DEPDC4, DEPDC5,
DEPTOR, DERL3, DESI1, DET1, DGAT1, DGKH, DGLUCY, DHCR24, DHRS13, DHRS3, DHRS7, DHRS7B, DHRS9, DHTKD1, DHX29, DHX30, DHX32, DHX33, DIABLO, DIAPH2-AS1, DIAPH3, DIP2C-AS1, DIPK1B, DIS3L, DIS3L-AS1,
DIS3L2, DISC1-IT1, DISP1, DISP2, DIXDC1, DKFZP434A062, DKKL1, DLC1, DLG1, DLG3, DLG5, DLGAP3, DLGAP4, DLL3, DLST, DLX6, DMAC2L, DMAP1, DMKN, DMRT2, DMRTA2, DMTF1, DMTN, DNA2, DNAAF3,
DNAAF8, DNAAF9, DNAH1, DNAH3, DNAH8, DNAI3, DNAI7, DNAJA4, DNAJB14, DNAJB2, DNAJB4, DNAJB6, DNAJB6P4, DNAJC1, DNAJC11, DNAJC18, DNAJC22, DNAJC27, DNAJC3, DNAJC3-DT, DNAJC6, DNAJC7, DNASE1, DNASE2, DNM1L,
DNM3, DNMT1, DNPEP, DNTTIP1, DOCK1, DOCK11, DOCK7, DOCK9, DONSON, DPEP1, DPF1, DPH1, DPH2, DPH5, DPM3, DPP3, DPP9, DPPA3, DPY19L1, DPY19L2, DPY19L2P2, DPY19L3, DPY19L3-DT, DQX1, DR1,
DRC12, DRC2, DRC5, DRC8, DRC9, DRG2, DROSHA, DSC2, DSC3, DSE, DSEL, DSG4, DSN1, DST, DSTYK, DTD1, DTL, DTNB, DTNBP1, DTWD1, DUS1L, DUSP10, DUSP12, DUSP15, DUSP16,
DUSP18, DUSP22, DUSP4, DUSP6, DUSP9, DVL2, DYM, DYNC1H1, DYNC1I1, DYNC2H1, DYNC2I1, DYNC2I2, DYNLT1, DYNLT4, DYRK4, DZIP1, EAF1, EBI3, EBNA1BP2, ECE1, ECE1-AS1, ECHDC1, ECT2L, EDARADD, EDC3,
EDEM3, EDRF1, EEA1, EEF1A1P23, EEF1A1P36, EEF1A1P44, EEF1AKMT3, EEF1DP2, EEF1GP6, EFCAB10, EFCAB11, EFCAB6, EFCAB7, EFEMP1, EFHB, EFHC1, EFNA1, EFNA3, EFNB3, EFTUD2, EGFLAM-AS2, EGLN2, EGLN3, EGR4, EHD4,
EHF, EHMT1, EHMT2, EI24P6, EID2, EID2B, EIF2A, EIF2AK3, EIF2B2, EIF2B3, EIF3E, EIF3EP1, EIF3F, EIF3H, EIF3L, EIF4A1, EIF4BP4, EIF4E, EIF4E2, EIF4E2P1, EIF4EBP1, EIF4G3, EIF5A2, EIF5B, EIF6,
ELAC2, ELAVL3, ELF4, ELFN1, ELFN1-AS1, ELL3, ELMO1, ELMOD2, ELMOD3, ELOVL2-AS1, ELP2, EMBP1, EMC3, EMC7, EMG1, EMG1-1, EMILIN2, EMILIN3, EML1, EML2, EMP1, EMP3, EMX1, EMX2, EMX2OS,
ENC1, ENDOU, ENDOV, ENKUR, ENO1, ENO1-AS1, ENO2, ENOSF1, ENOX2, ENPP1, ENPP2, ENPP5, ENSA, ENSG00000004866, ENSG00000063587, ENSG00000105793, ENSG00000111780, ENSG00000111850, ENSG00000120341, ENSG00000125695, ENSG00000128692, ENSG00000131982, ENSG00000139323, ENSG00000140650, ENSG00000144785,
ENSG00000145075, ENSG00000146147, ENSG00000152926, ENSG00000154874, ENSG00000156273, ENSG00000163156, ENSG00000165121, ENSG00000166272, ENSG00000167774, ENSG00000168852, ENSG00000170919, ENSG00000171570, ENSG00000175170, ENSG00000176124, ENSG00000176183, ENSG00000176222, ENSG00000176659, ENSG00000177738, ENSG00000178082, ENSG00000180385, ENSG00000182109, ENSG00000182621, ENSG00000184220, ENSG00000186268, ENSG00000186301,
ENSG00000187988, ENSG00000188002, ENSG00000188185, ENSG00000188223, ENSG00000188459, ENSG00000189089, ENSG00000197099, ENSG00000197182, ENSG00000198277, ENSG00000198923, ENSG00000199218, ENSG00000199719, ENSG00000200966, ENSG00000202249, ENSG00000202415, ENSG00000203395, ENSG00000203706, ENSG00000204031, ENSG00000204685, ENSG00000204709, ENSG00000205622, ENSG00000206120, ENSG00000206417, ENSG00000213025, ENSG00000213108,
ENSG00000213148, ENSG00000213204, ENSG00000213250, ENSG00000213386, ENSG00000213856, ENSG00000213888, ENSG00000213959, ENSG00000214089, ENSG00000214204, ENSG00000214578, ENSG00000214646, ENSG00000214823, ENSG00000214900, ENSG00000214999, ENSG00000215120, ENSG00000215146, ENSG00000215154, ENSG00000215177, ENSG00000215317, ENSG00000215349, ENSG00000215452, ENSG00000215483, ENSG00000215486, ENSG00000215838, ENSG00000216378,
ENSG00000216519, ENSG00000216775, ENSG00000216938, ENSG00000217067, ENSG00000217094, ENSG00000217527, ENSG00000218198, ENSG00000218682, ENSG00000218996, ENSG00000219392, ENSG00000219604, ENSG00000219682, ENSG00000219747, ENSG00000219930, ENSG00000220030, ENSG00000220378, ENSG00000220745, ENSG00000220748, ENSG00000220804, ENSG00000222343, ENSG00000222397, ENSG00000222974, ENSG00000223398, ENSG00000223476, ENSG00000223478,
ENSG00000223635, ENSG00000223724, ENSG00000223725, ENSG00000223745, ENSG00000223819, ENSG00000224003, ENSG00000224078, ENSG00000224093, ENSG00000224126, ENSG00000224157, ENSG00000224187, ENSG00000224321, ENSG00000224372, ENSG00000224411, ENSG00000224505, ENSG00000224543, ENSG00000224647, ENSG00000224680, ENSG00000224834, ENSG00000224897, ENSG00000224928, ENSG00000225136, ENSG00000225138, ENSG00000225155, ENSG00000225167,
ENSG00000225173, ENSG00000225344, ENSG00000225365, ENSG00000225402, ENSG00000225446, ENSG00000225486, ENSG00000225551, ENSG00000225579, ENSG00000225689, ENSG00000225746, ENSG00000225779, ENSG00000225806, ENSG00000225969, ENSG00000225975, ENSG00000226133, ENSG00000226147, ENSG00000226193, ENSG00000226200, ENSG00000226242, ENSG00000226390, ENSG00000226419, ENSG00000226435, ENSG00000226819, ENSG00000226856, ENSG00000226944,
ENSG00000226973, ENSG00000227004, ENSG00000227036, ENSG00000227175, ENSG00000227195, ENSG00000227291, ENSG00000227540, ENSG00000227624, ENSG00000227625, ENSG00000227766, ENSG00000227775, ENSG00000227835, ENSG00000227905, ENSG00000227994, ENSG00000228065, ENSG00000228175, ENSG00000228274, ENSG00000228288, ENSG00000228330, ENSG00000228350, ENSG00000228506, ENSG00000228530, ENSG00000228572, ENSG00000228601, ENSG00000228624,
ENSG00000228626, ENSG00000228638, ENSG00000228776, ENSG00000228791, ENSG00000228839, ENSG00000228909, ENSG00000228979, ENSG00000229048, ENSG00000229167, ENSG00000229399, ENSG00000229447, ENSG00000229596, ENSG00000229608, ENSG00000229616, ENSG00000229692, ENSG00000229715, ENSG00000229761, ENSG00000229840, ENSG00000229910, ENSG00000229931, ENSG00000229999, ENSG00000230021, ENSG00000230165, ENSG00000230306, ENSG00000230323,
ENSG00000230331, ENSG00000230500, ENSG00000230612, ENSG00000230671, ENSG00000230681, ENSG00000230750, ENSG00000230789, ENSG00000230833, ENSG00000230913, ENSG00000231004, ENSG00000231084, ENSG00000231150, ENSG00000231153, ENSG00000231196, ENSG00000231231, ENSG00000231234, ENSG00000231296, ENSG00000231304, ENSG00000231310, ENSG00000231392, ENSG00000231549, ENSG00000231550, ENSG00000231584, ENSG00000231706, ENSG00000231770,
ENSG00000231840, ENSG00000231991, ENSG00000232009, ENSG00000232022, ENSG00000232059, ENSG00000232185, ENSG00000232305, ENSG00000232332, ENSG00000232342, ENSG00000232482, ENSG00000232786, ENSG00000232885, ENSG00000232946, ENSG00000232983, ENSG00000233036, ENSG00000233098, ENSG00000233203, ENSG00000233213, ENSG00000233433, ENSG00000233444, ENSG00000233455, ENSG00000233487, ENSG00000233656, ENSG00000233672, ENSG00000233730,
ENSG00000233848, ENSG00000233872, ENSG00000234062, ENSG00000234076, ENSG00000234104, ENSG00000234170, ENSG00000234267, ENSG00000234384, ENSG00000234494, ENSG00000234509, ENSG00000234680, ENSG00000234685, ENSG00000234688, ENSG00000234699, ENSG00000234773, ENSG00000234789, ENSG00000234890, ENSG00000235032, ENSG00000235052, ENSG00000235101, ENSG00000235214, ENSG00000235237, ENSG00000235280, ENSG00000235371, ENSG00000235408,
ENSG00000235410, ENSG00000235416, ENSG00000235554, ENSG00000235586, ENSG00000235665, ENSG00000235782, ENSG00000235790, ENSG00000235804, ENSG00000235944, ENSG00000236062, ENSG00000236080, ENSG00000236244, ENSG00000236258, ENSG00000236269, ENSG00000236360, ENSG00000236378, ENSG00000236500, ENSG00000236596, ENSG00000236890, ENSG00000236932, ENSG00000236957, ENSG00000237193, ENSG00000237268, ENSG00000237276, ENSG00000237285,
ENSG00000237298, ENSG00000237307, ENSG00000237317, ENSG00000237331, ENSG00000237352, ENSG00000237453, ENSG00000237719, ENSG00000237922, ENSG00000237940, ENSG00000237945, ENSG00000237990, ENSG00000238045, ENSG00000238132, ENSG00000238254, ENSG00000239112, ENSG00000239486, ENSG00000239793, ENSG00000240048, ENSG00000240052, ENSG00000240435, ENSG00000240477, ENSG00000240524, ENSG00000240634, ENSG00000240766, ENSG00000241095,
ENSG00000241211, ENSG00000241456, ENSG00000241690, ENSG00000242324, ENSG00000242598, ENSG00000242660, ENSG00000242729, ENSG00000243251, ENSG00000244036, ENSG00000244060, ENSG00000244213, ENSG00000244300, ENSG00000244712, ENSG00000245112, ENSG00000245552, ENSG00000245694, ENSG00000245750, ENSG00000247699, ENSG00000248101, ENSG00000248128, ENSG00000248222, ENSG00000248236, ENSG00000248503, ENSG00000248587, ENSG00000248740
